Organism: Homo sapiens
Source: Harmonizome
curated annotations of genes with biological processes

sesquiterpenoid metabolic process: ALDH3A2
  The chemical reactions and pathways involving sesquiterpenoid compounds, terpenoids with three isoprene units. (Gene Ontology, GO_0006714)
response to interleukin-12: CD47, JAK2, SIRPA
  Any process that results in a change in state or activity of a cell or an organism (in terms of movement, secretion, enzyme production, gene expression, etc.) as a result of an interleukin-12 stimulus. (Gene Ontology, GO_0070671)
positive regulation of phospholipid efflux: ABCA3, ABCA7, APOA1, APOE
  Any process that activates or increases the frequency, rate or extent of phospholipid efflux. (Gene Ontology, GO_1902995)
pyrimidine nucleobase biosynthetic process: ACOD1, CTPS1, CTPS2, DHODH, UMPS
  The chemical reactions and pathways resulting in the formation of pyrimidine nucleobases, 1,3-diazine, organic nitrogenous bases. (Gene Ontology, GO_0019856)
muscle cell apoptotic process: DMPK
  A form of programmed cell death induced by external or internal signals that trigger the activity of proteolytic caspases, whose actions dismantle a muscle cell and result in its death. A muscle cell is a mature contractile cell, commonly known as a myocyte, that forms one of three kinds of muscle. (Gene Ontology, GO_0010657)
somite rostral/caudal axis specification: MESP1, MESP2, RIPPLY1, RIPPLY2
  The establishment, maintenance and elaboration of the rostro-caudal axis of a somite, prior to the morphological formation of a somite boundary. (Gene Ontology, GO_0032525)
anterior neural tube closure: FOLR2
cyclooxygenase pathway: CTHRC1, PTGS1, PTGS2
  The chemical reactions and pathways by which prostaglandins are formed from arachidonic acid, and in which prostaglandin-endoperoxide synthase (cyclooxygenase) catalyzes the committed step in the conversion of arachidonic acid to the prostaglandin-endoperoxides PGG2 and PGH2. (Gene Ontology, GO_0019371)
somatotropin secreting cell differentiation: PITX2
  The process in which a relatively unspecialized cell acquires specialized structural and/or functional features of a somatotropin secreting cell. A somatotropin secreting cell is an acidophilic cell of the anterior pituitary that produces growth hormone, somatotropin. (Gene Ontology, GO_0060126)
negative regulation of erythrocyte apoptotic process: EPX
  Any process that stops, prevents or reduces the frequency, rate or extent of erythrocyte apoptotic process. (Gene Ontology, GO_1902251)
cAMP transport: ABCC4, ABCC5
cadmium ion transport: SLC11A1, SLC11A2, SLC30A1, SLC39A2, SLC39A8
  The directed movement of cadmium (Cd) ions into, out of or within a cell, or between cells, by means of some agent such as a transporter or pore. (Gene Ontology, GO_0015691)
cysteine catabolic process: AGXT, CDO1, LOC102724560
  The chemical reactions and pathways resulting in the breakdown of cysteine, 2-amino-3-mercaptopropanoic acid. (Gene Ontology, GO_0009093)
podosome assembly: ASB2, BIN2, DBNL, FARP2, SH3PXD2B
  The aggregation, arrangement and bonding together of a set of components to form a podosome, an actin-rich adhesion structure characterized by formation upon cell substrate contact and localization at the substrate-attached part of the cell. (Gene Ontology, GO_0071800)
telomere formation via telomerase: WRAP53
  The addition of telomeric repeats to a non-telomeric double-stranded DNA end by telomerase. (Gene Ontology, GO_0032203)
regulation of protein K63-linked deubiquitination: NOP53, VCP
  Any process that modulates the frequency, rate or extent of protein K63-linked deubiquitination. (Gene Ontology, GO_1903004)
positive regulation of aldosterone secretion: C1QTNF1
  Any process that activates or increases the frequency, rate or extent of aldosterone secretion. (Gene Ontology, GO_2000860)
cellular response to dithiothreitol: CERS1
  Any process that results in a change in state or activity of a cell (in terms of movement, secretion, enzyme production, gene expression, etc.) as a result of a dithiothreitol stimulus. (Gene Ontology, GO_0072721)
female genitalia development: LHX1, LRP2, RBP4, STRA6, TBX3
  The process whose specific outcome is the progression of the female genitalia over time, from formation to the mature structure. (Gene Ontology, GO_0030540)
regulation of tolerance induction: HLA-G, HMGB1, IL2RA, LILRB2
  Any process that modulates the frequency, rate, or extent of tolerance induction. (Gene Ontology, GO_0002643)
prolyl-tRNA aminoacylation: EPRS1, PARS2
  The process of coupling proline to prolyl-tRNA, catalyzed by prolyl-tRNA synthetase. In tRNA aminoacylation, the amino acid is first activated by linkage to AMP and then transferred to either the 2'- or the 3'-hydroxyl group of the 3'-adenosine residue of the tRNA. (Gene Ontology, GO_0006433)
CDP-choline pathway: CHKA, CHKB, CHPT1, PCYT1A, PCYT1B
  The phosphatidylcholine biosynthetic process that begins with the phosphorylation of choline and ends with the combination of CDP-choline with diacylglycerol to form phosphatidylcholine. (Gene Ontology, GO_0006657)
alkaloid catabolic process: CYP3A4, CYP3A5, LOC107987479
  The chemical reactions and pathways resulting in the breakdown of alkaloids, nitrogen containing natural products not otherwise classified as peptides, nonprotein amino acids, amines, cyanogenic glycosides, glucosinolates, cofactors, phytohormones or primary metabolites (such as purine or pyrimidine bases). (Gene Ontology, GO_0009822)
stilbene catabolic process: EPHX2
  The chemical reactions and pathways resulting in the breakdown of stilbenes, a class of polyketide compounds formed from cinnamic acid and three molecules of malonyl CoA. (Gene Ontology, GO_0046272)
regulation of eating behavior: MC4R, SLC24A4
regulation of cardiac muscle adaptation: BMP10
  Any process that modulates the rate, extent or frequency of the process in which cardiac muscle adapts, with consequent modifications to structural and/or functional phenotypes, in response to a stimulus. Stimuli include contractile activity, loading conditions, substrate supply, and environmental factors. (Gene Ontology, GO_0010612)
response to L-glutamate: FYN, TMBIM6
  Any process that results in a change in state or activity of a cell or an organism (in terms of movement, secretion, enzyme production, gene expression, etc.) as a result of an L-glutamate stimulus. (Gene Ontology, GO_1902065)
epiboly: MEGF8
  The expansion of one cell sheet over other cells or yolk. (Gene Ontology, GO_0090504)
response to interleukin-15: JAK3
  Any process that results in a change in state or activity of a cell or an organism (in terms of movement, secretion, enzyme production, gene expression, etc.) as a result of an interleukin-15 stimulus. (Gene Ontology, GO_0070672)
endocardial cushion cell development: JAG1
  The process whose specific outcome is the progression of an endocardial cushion cell over time, from its formation to the mature state. (Gene Ontology, GO_0061444)

Collection: GO Biological Process Annotations 2025
